lipid phosphorylation
Caenorhabditis elegans, Gene Ontology annotations

The process of introducing one or more phosphate groups into a lipid, any member of a group of substances soluble in lipid solvents but only sparingly soluble in aqueous solvents.

Identifier: GO:0046834
Parent terms: is a phosphorylation; is a lipid modification
Aspect: biological process
Evidence codes: IDA direct assay; ISS sequence or structural similarity

Genes annotated directly (2):
- dgk-1 (Diacylglycerol kinase): involved in, IDA PMID:10677040; IDA PMID:15563467
- sphk-1 (Sphingosine kinase 1): involved in, ISS PMID:22588719
